# Conduction disorder of the heart

Organism: Homo sapiens
Source: Enrichr library DisGeNET
Set type: genes associated with a disease
Resource: https://www.disgenet.org

Genes (78):
- ABCC9 (ATP binding cassette subfamily C member 9)
- ACTC1 (actin alpha cardiac muscle 1)
- ACTN2 (actinin alpha 2)
- AKAP10 (A-kinase anchoring protein 10)
- ANKRD1 (ankyrin repeat domain 1)
- BAG3 (BAG cochaperone 3)
- CAVIN4 (caveolae associated protein 4)
- CRYAB (crystallin alpha B)
- CSRP3 (cysteine and glycine rich protein 3)
- CTF1 (cardiotrophin 1)
- DES (desmin)
- DMD (dystrophin)
- DMPK (DM1 protein kinase)
- DNAJC19 (DnaJ heat shock protein family (Hsp40) member C19)
- DOLK (dolichol kinase)
- DSC2 (desmocollin 2)
- DSG2 (desmoglein 2)
- DSP (desmoplakin)
- EMD (emerin)
- EPG5 (ectopic P-granules 5 autophagy tethering factor)
- EYA4 (EYA transcriptional coactivator and phosphatase 4)
- FHL1 (four and a half LIM domains 1)
- FHL2 (four and a half LIM domains 2)
- FKTN (fukutin)
- FLNC (filamin C)
- GATAD1 (GATA zinc finger domain containing 1)
- GLA (galactosidase alpha)
- HAMP (hepcidin antimicrobial peptide)
- HFE (homeostatic iron regulator)
- IDH2 (isocitrate dehydrogenase (NADP(+)) 2)
- ILK (integrin linked kinase)
- JUP (junction plakoglobin)
- LAMA4 (laminin subunit alpha 4)
- LAMP2 (lysosome associated membrane protein 2)
- LDB3 (LIM domain binding 3)
- LMNA (lamin A/C)
- MPO (myeloperoxidase)
- MYBPC3 (myosin binding protein C3)
- MYH6 (myosin heavy chain 6)
- MYH7 (myosin heavy chain 7)
- MYL2 (myosin light chain 2)
- MYL3 (myosin light chain 3)
- MYPN (myopalladin)
- NEBL (nebulette)
- NEXN (nexilin F-actin binding protein)
- NKX2-5 (NK2 homeobox 5)
- PDLIM3 (PDZ and LIM domain 3)
- PKP2 (plakophilin 2)
- PLN (phospholamban)
- PRDM16 (PR/SET domain 16)
- PRKAG2 (protein kinase AMP-activated non-catalytic subunit gamma 2)
- PSEN1 (presenilin 1)
- PSEN2 (presenilin 2)
- RAB3GAP2 (RAB3 GTPase activating non-catalytic protein subunit 2)
- RBM20 (RNA binding motif protein 20)
- RYR2 (ryanodine receptor 2)
- SCN1B (sodium voltage-gated channel beta subunit 1)
- SCN5A (sodium voltage-gated channel alpha subunit 5)
- SDHA (succinate dehydrogenase complex flavoprotein subunit A)
- SGCD (sarcoglycan delta)
- SLC40A1 (solute carrier family 40 member 1)
- SYNE1 (spectrin repeat containing nuclear envelope protein 1)
- SYNE2 (spectrin repeat containing nuclear envelope protein 2)
- TAFAZZIN (tafazzin, phospholipid-lysophospholipid transacylase)
- TCAP (titin-cap)
- TFR2 (transferrin receptor 2)
- TMEM43 (transmembrane protein 43)
- TMPO (thymopoietin)
- TNNC1 (troponin C1, slow skeletal and cardiac type)
- TNNI3 (troponin I3, cardiac type)
- TNNT2 (troponin T2, cardiac type)
- TPM1 (tropomyosin 1)
- TRIM21 (tripartite motif containing 21)
- TTN (titin)
- TTR (transthyretin)
- TXNRD2 (thioredoxin reductase 2)
- VCL (vinculin)
- XK (X-linked Kx blood group antigen, Kell and VPS13A binding protein)
